Organism: Dictyostelium discoideum
Source: Gene Ontology annotations
Aspect: molecular function
Evidence codes: IEA electronic annotation

Genes annotated directly (1):
- DDB_G0268970 (hypothetical protein): enables, IEA

GO term: cycloeucalenol cycloisomerase activity
Catalysis of the reaction: cycloeucalenol = obtusifoliol.
Identifier: GO:0047793
Synonyms: cycloeucalenol-obtusifoliol isomerase activity
Parent terms: is a intramolecular lyase activity
